Organism: Homo sapiens
Source: ChEA3 tissue library, upper GI
Content: genes co-expressed with the factor in samples of this tissue

Co-expressed genes (300):
TPTE2P1, NPIPB6, YWHAZP6, EEF1A1P36, NDUFB4P1, MYL12BP2, NXT1P1, RPL9P31, DDO, RPA4, CTD-3066C23.1, GCM2, RP11-1042B17.2, SLC25A39P1, C14orf93, MTND1P15, RP11-417L14.1, TUBBP9, MTRF1LP1, CHCHD2P3, RPL23AP43, RP11-348H3.2, CNTN6, MTOR, POSTN,
RP1-140K8.2, KRTAP5-4, ZNRF2P2, RPL5P7, BDNF, RP11-366M4.17, ANO6, KLF11, RP11-15B17.2, RP11-457M11.6, PTX3, ADAMTS5, MAP10, NR1D2, MAML1, AC020983.5, RP11-781E19.1, ENO1P4, TAMALIN, PI4KB, PANK2, HLA-DQB2, PAMR1, RP11-302I18.1, ATF4P4,
PPP1R16B, MYC, SLC25A15, RP11-156G14.6, RPS2P35, SETD2, OSR1, RP11-1029F8.1, PEX5, GPR63, ZFP1, RP11-383G10.3, DYNLL2, CCT4P2, ACCS, ARAP1, GSK3B, KCNA5, RBBP5, WRAP53, CH17-431G21.1, TTC31, SLFNL1, PROX2, CPLX3,
DENND10P1, KCNG2, CHCHD2P9, ZSCAN9, DAB1, SHC3, RP11-481A20.10, CENPCP1, GS1-124K5.10, AMBRA1, MTCL1, AC003682.17, PTGES3P1, SLFN12, CTBP2P8, HLA-G, HMGN1P36, CH17-296N19.1, VWDE, ABCF2P1, RP11-1166P10.8, CLCP2, CH17-39B16.2, AC009506.2, RRAS2,
RPL21P112, RBMS2, UBE2D3P2, DOCK11P1, FUNDC2P2, HOXB1, MTND5P2, DUX4L26, XXBAC-BPG111L9.8, GUCY2D, MTND2P32, RPL32P26, CTC-281F24.5, NHLH2, PBX2, TCF12, C22orf23, RP11-311D14.1, YY2, RP11-177C12.1, EVC, EXOC7, AMD1P3, H4C8, RPSAP55,
ADAMTS3, AC129778.2, RP11-576C12.1, HS6ST1P1, RP1-317E23.6, TNS3, P2RY2, CDH16, SNX19, HMGN1P10, UCK2, RCBTB1, RPL23AP16, H2BC17, RPL23AP93, RYKP1, CEMIP, C9orf40, HTT, PHF12, SH2D5, CDC23, SAP30L, AC255361.1, RP11-315D16.2,
CHRD, BLTP2, ATOH8, CCR10, OBSL1, HAUS6P1, JMJD7, HNRNPA1P6, EVX2, NDST1, SACK1D, TTLL11, AC111200.2, ITPK1, MYBPC3, SPG11, SHC1, RP11-822E23.6, MAMSTR, EIF4EBP2, DOCK1, DPY19L2P3, SMURF2, ZNF624, ELL,
PPM1B, SPOP, B9D1, CBY2, DNMBP, MDN1, LRRC14, TRPM2, RP11-119F7.3, NSD1, ZNF603P, VAPB, AC003002.4, HNRNPA1P2, USP5, ADCY3, RAG1, MTHFR, GLTPD2, FOCAD, RTKN, INSM2, SCRN2, RP11-613C6.4, GATB,
NOTCH2, DNM1, MKNK1, RP11-458I7.1, NKX3-2, STRADBP1, COL11A1, FAM90A15, HIF1AN, NLE1, CUBNP2, AP000949.1, INS-IGF2, MSNP1, GDF7, NSMAF, FAM90A14, NOTCH1, HNRNPA1P36, FAM90A5, MCC, IGF2R, FAM90A3, FAM90A9, FAM90A16,
CSNK2A2, FAM90A18, FAM90A19, CUL9, NAP1L1P1, VN1R12P, CICP9, FAP, EEF1A1P30, GABRB2, SLC13A2, TSHB, LDLRAD4, RP11-374M1.10, ZNF48, ASXL1, DENND11, PTTG3P, GLIPR1L1, PKP4, MAP1LC3C, ARFGEF2, RP11-751K21.1, TMEM81, ZBTB24,
DMXL2, CDIP1, ZNF623, LCE3E, RP11-385J1.3, MAGEB16, RPS24P7, U40455.1, AC005189.6, RASA1, CYP2D6, RP11-543P15.1, ZNF142, ADGRF3, UQCRBP1, CEP85, CTB-85P21.1, ACAP3, DLST, CTSLP8, DCN, VNN2, RPS4XP4, IGLV7-43, RPTOR,
SLC39A1, MRPL49, UBE2E1, CYP4F11, PANK4, ANKRD27, RPL23AP35, PCNX1, SEC31B, RP11-274B21.1, NFIB, CENPA, EXTL3, U91328.2, SENP1, MRPS12, RP11-490H24.5, EDC4, ZBED4, HRNR, SNX29, JSRP1, BMS1P10, CUX1, TATDN2

Transcription factor: ZNF41 (zinc finger protein 41)
